CDC42BPB (CDC42 binding protein kinase beta)
Homo sapiens, KEA3, HIPPIE library

Content: binding partners from HIPPIE

Interacting proteins (33):
- BCAR1 (BCAR1 scaffold protein, Cas family member)
- BRIX1 (biogenesis of ribosomes BRX1)
- CDC42 (cell division cycle 42)
- CDC42BPA (CDC42 binding protein kinase alpha)
- CDKN3 (cyclin dependent kinase inhibitor 3)
- DCD (dermcidin)
- DDX21 (DExD-box helicase 21)
- ESR2 (estrogen receptor 2)
- FAM167A (family with sequence similarity 167 member A)
- GRPR (gastrin releasing peptide receptor)
- H2BC9 (H2B clustered histone 9)
- HNRNPL (heterogeneous nuclear ribonucleoprotein L)
- KRT78 (keratin 78)
- KSR2 (kinase suppressor of ras 2)
- LGR4 (leucine rich repeat containing G protein-coupled receptor 4)
- LURAP1 (leucine rich adaptor protein 1)
- LURAP1L (leucine rich adaptor protein 1 like)
- MAP2K5 (mitogen-activated protein kinase kinase 5)
- MTMR7 (myotubularin related protein 7)
- MYO18A (myosin XVIIIA)
- NTRK1 (neurotrophic receptor tyrosine kinase 1)
- ORC2 (origin recognition complex subunit 2)
- PPM1A (protein phosphatase, Mg2+/Mn2+ dependent 1A)
- PPP5C (protein phosphatase 5 catalytic subunit)
- PRKCZ (protein kinase C zeta)
- PTPRG (protein tyrosine phosphatase receptor type G)
- PYGM (glycogen phosphorylase, muscle associated)
- RIPK1 (receptor interacting serine/threonine kinase 1)
- RPL3 (ribosomal protein L3)
- RPL35 (ribosomal protein L35)
- RXRB (retinoid X receptor beta)
- SP1 (Sp1 transcription factor)
- UBXN2B (UBX domain protein 2B)
